Leukemia_Lin06_02genes
Homo sapiens, GeneSigDB

Table 2. Genes that were negatively expressed in the adherent culture U937 cells with MSCs

Tissue: Leukemia
Study organism: Human
Platform: Custom cDNA Array
Source paper: PMID 16780769, Table21

Genes (2):
- FCMR (Fc mu receptor)
- MGST1 (microsomal glutathione S-transferase 1)
